phenylalanine transport
Rattus norvegicus, Gene Ontology annotations

The directed movement of phenylalanine, 2-amino-3-phenylpropanoic acid, into, out of or within a cell, or between cells, by means of some agent such as a transporter or pore.

Identifier: GO:0015823
Parent terms: is a carboxylic acid transport; is a nitrogen compound transport
Aspect: biological process
Evidence codes: IBA biological aspect of ancestor; IDA direct assay; IEA electronic annotation; ISO sequence orthology; ISS sequence or structural similarity

Genes annotated directly (5):
- Slc16a10 (solute carrier family 16 member 10): involved in, IEA
- Slc3a2 (solute carrier family 3 member 2): involved in, IDA PMID:10049700; IBA; ISO
- Slc43a2 (solute carrier family 43 member 2): involved in, ISO
- Slc7a5 (solute carrier family 7 member 5): involved in, IEA; ISO
- Slco3a1 (solute carrier organic anion transporter family, member 3a1): involved in, ISS; ISO
